# NONHSAG015229

Organism: Homo sapiens
Source: miEAA, NPInter precursor

microRNAs (3):
hsa-mir-107 hsa-mir-181c hsa-mir-181d
